# Osteoclast, Synovium

Organism: Mus musculus
Source: CellMarker 2.0
Tissue: Synovium
Condition: normal

Marker genes (5):
- Acp5 (acid phosphatase 5, tartrate resistant): experiment (PMID 35464401)
- Atp6v0d2 (ATPase, H+ transporting, lysosomal V0 subunit D2): experiment (PMID 35464401)
- Ctsk (cathepsin K): experiment (PMID 35464401)
- Mmp9 (matrix metallopeptidase 9): experiment (PMID 35464401)
- Ppargc1b (peroxisome proliferative activated receptor, gamma, coactivator 1 beta): experiment (PMID 35464401)

Cell Ontology: CL:0000092
Papers: Pathological Osteoclasts and Precursor Macrophages in Inflammatory Arthritis. Frontiers in immunology 2022 (PMID 35464401)
